microRNA set: locomotory exploration behavior
Species: Homo sapiens
Database: miEAA, miRPathDB GO Biological process mature

microRNAs (1):
- hsa-miR-205-5p
